# EBV viremia

Organism: Homo sapiens
Source: DisGeNET, all sources
Class: Disease or Syndrome

Score below 0.1, mostly text-mined (7):
- CD27 (CD27 molecule)
- PIK3CA (phosphatidylinositol-4,5-bisphosphate 3-kinase catalytic subunit alpha)
- PIK3CB (phosphatidylinositol-4,5-bisphosphate 3-kinase catalytic subunit beta)
- PIK3CD (phosphatidylinositol-4,5-bisphosphate 3-kinase catalytic subunit delta)
- PIK3CG (phosphatidylinositol-4,5-bisphosphate 3-kinase catalytic subunit gamma)
- TNFAIP3 (TNF alpha induced protein 3)
- NCR3 (natural cytotoxicity triggering receptor 3)

UMLS: C1701919
